Organism: Caenorhabditis elegans
Source: TargetScan Worm 6.2
Method: predicted from conserved seed matches in 3' UTRs; 8mer sites are usually the strongest, then 7mer-m8 and 7mer-A1

Predicted targets with a conserved site (23):
- Y66D12A.24 (MARVEL domain-containing protein)
- F33D4.4 (Putative sphingolipid delta(4)-desaturase)
- ZC21.9
- pycr-1 (Pyrroline-5-carboxylate reductase)
- appg-2 (Activated in Blocked Unfolded protein response)
- hyl-2 (Ceramide synthase hyl-2)
- ndrr-1 (Protein NDRG3)
- pqn-74 (Chitin-binding type-2 domain-containing protein)
- ttx-1 (Homeobox protein ttx-1)
- M03E7.3 (LITAF domain-containing protein)
- nssp-38 (DUF7773 domain-containing protein)
- mex-3 (Growth-regulating factor;K Homology domain-containing protein)
- gfi-2 (ANK_REP_REGION domain-containing protein)
- F08C6.5 (uncharacterized protein)
- prmn-1 (PRoMiNin (5-transmembrane domain glycoprotein) homolog)
- F49E2.5 (Nucleolar protein 16;Translation initiation factor IF-2)
- F56C9.8 (uncharacterized protein)
- K10C3.4 (Transmembrane protein 98)
- flcn-1 (Folliculin;Folliculin DENN domain-containing protein;UDENN FLCN/SMCR8-type domain-containing protein)
- ncx-8 (Sodium/calcium exchanger membrane region domain-containing protein)
- ZK632.4 (putative mannose-6-phosphate isomerase)
- Neprilysin
- xpd-1 (General transcription and DNA repair factor IIH helicase subunit XPD)

microRNA family (representative): cel-miR-242
